Organism: Homo sapiens
Source: DSigDB
Evidence: PubChem bioassay activity

Targets (1):
- MTOR (mechanistic target of rapamycin kinase): Potency 16.4816 uM

Compound: AS-605240
